Organism: Mus musculus
Source: miEAA, miRWalk GO mature

microRNAs (5):
mmu-miR-26b-5p, mmu-miR-7b-5p, mmu-miR-126a-3p, mmu-miR-126a-5p, mmu-miR-155-5p

microRNA set: GO0060033 anatomical structure regression
